Gene set: MAP3K3
Organism: Homo sapiens
Source: Harmonizome dataset KEA Substrates of Kinases
Set type: kinase
Association: substrate-kinase associations from low-throughput or high-throughput phosphoproteomics data
Measurement: association by data aggregation
mitogen-activated protein kinase kinase kinase 3. This gene product is a 626-amino acid polypeptide that is 96.5% identical to mouse Mekk3. Its catalytic domain is closely related to those of several other kinases, including mouse Mekk2, tobacco NPK, and yeast Ste11. Northern blot analysis revealed a 4.6-kb transcript that appears to be ubiquitously expressed. This protein directly regulates the stress-activated protein kinase (SAPK) and extracellular signal-regulated protein kinase (ERK) pathways by activating SEK and MEK1/2 respectively; it does not regulate the p38 pathway. In cotransfection assays, it enhanced transcription from a nuclear factor kappa-B (NFKB)-dependent reporter gene, consistent with a role in the SAPK pathway. Alternatively spliced transcript variants encoding distinct isoforms have been observed. [provided by RefSeq, Jul 2008] (NCBI Entrez Gene Database, 4215)
Link: http://www.ncbi.nlm.nih.gov/gene/4215

Genes (8):
- DNAAF10 (dynein axonemal assembly factor 10)
- IKBKB (inhibitor of nuclear factor kappa B kinase subunit beta)
- MAP2K3 (mitogen-activated protein kinase kinase 3)
- MAP3K3 (mitogen-activated protein kinase kinase kinase 3)
- MAP4K3 (mitogen-activated protein kinase kinase kinase kinase 3)
- RCAN1 (regulator of calcineurin 1)
- RIPK4 (receptor interacting serine/threonine kinase 4)
- WNK1 (WNK lysine deficient protein kinase 1)
